Gene list: ZNF780A human tf ARCHS4 coexpression
Species: Homo sapiens
Database: Enrichr library ARCHS4 TFs Coexp
Set type: genes whose expression correlates most with the named gene across public RNA-seq samples
Resource: http://amp.pharm.mssm.edu/archs4

Genes (299):
C12orf60, BEND6, NPAP1, ZNF670-ZNF695, ABCA9, RP5-1063M23.3, HSD17B2, RP11-169L17.3, ARHGAP28, AP002962.1, SUMF1, GPR137C, FAM169BP, KLF8, PARP15, ALPK1, CCDC144A, TMC3, RPAP2, KIR3DX1, UTS2B, RP11-1023L17.1, PRDM7, ASPA, ZNF37BP,
GALR1, CYB5R4, IGFL4, PRDM5, BLOC1S6, CHRM5, EFCAB3, AC009299.4, REV3L, PCSK5, POTEC, TRIM4, TPH2, ALG11, ZNF37A, SFT2D2, LCLAT1, UNC80, ANKRD20A5P, ZNF445, NOPCHAP1, STARD9, ZNF280D, TMC2, AC008072.1,
LINC02898, OPRM1, MYORG, PUS7L, CFL1P1, ANKRD36BP2, DPY19L2P2, CCDC122, TMEM212, CEP43, ZNF562, SUCLG2P4, RASEF, RP11-308D16.2, DDHD1, ACOT11, ABCC9, ZNF891, BMS1P17, ZNF333, EFCAB5, ATP9B, RP11-526A4.1, ATXN3, GOLGA2P11,
INO80C, RP11-484L7.2, XAF1, PKD1L2, CTD-2554C21.2, AL023806.1, DYNAP, EFCAB6, VPS13B, LINC00680, CCDC148, RP11-822E23.6, ZNF347, APOL6, FOXD4L5, FTO, ZNF224, CSPG4P12, WHAMMP3, C4orf36, LECT2, HYKK, CSTPP1, TRAPPC3L, GSTM2,
GSTO2, CMSS1, OR2A9P, RP11-47I22.4, TEX9, CACNB4, ZC3H11D, CFAP69, OR11A1, TMEM182, FOXL2NB, CCDC169, WHAMMP2, DELEC1, MIPOL1, FSIP2, FAM47E, MYLK3, C12orf76, CYB5R5, USP33, ZBTB37, HTRA4, CFLAR, LHFPL5,
MBD5, CECR7, INTU, RP5-1000K24.2, MOSPD2, GTPBP10, EPB41L4A, RILPL2, ALG10B, ORC4, TTC7B, PEAK1, MTAP, RP11-646I6.3, GNRHR2, RGPD5, KLRD1, NFX1, RP11-536C10.3, SZT2, TTC34, GLIPR1L2, XRCC2, RP11-307A17.2, PFN1P2,
ANKRD20A3P, MRPS5, SPTLC3, AL354822.1, TEX35, HTN3, HELB, ANKEF1, RP11-574M7.1, OLA1P3, AKR1B15, ITPRID1, FYB2, SRD5A1, KCNV1, SHPRH, RP1-76C18.1, KIAA2012, TMEM106B, C4BPB, MTRFR, FNTA, B4GALNT2, FBXO15, PATE4,
POU5F2, TPTEP1, RP11-455G16.1, ADAM32, GH1, SLC22A25, ARL17A, ATP5F1AP10, CFAP54, TOR1AIP2, UGGT2, DMAC2L, REXO1L1P, CYP46A1, SMAD2, ATP10B, NXNL2, GOLGA2P5, ZNF519, MMS22L, ROCK1P1, CFAP92, KCNE4, RSPRY1, PDZD9,
SULT1C5P, DIPK2B, AC024560.3, FAM228B, ASB3, HLA-DQA1, DNAJC10, APOL4, GADL1, SCART1, SPATA6L, TOGARAM2, CTD-2311M21.2, BX004987.1, SLC22A20P, HLA-L, ANKLE1, CCDC30, RP11-453N18.1, ODF2L, RPS4XP5, PGBD2, CCDC125, TFPI, SHISA9,
EFHC1, TCTN1, MED9, DNM1P51, POLR1HASP, ZNF471, NEDD4, SULT1B1, EFCAB12, CCDC144BP, INTS6, CRYBB2P1, KCNB1, ANKRD20A8P, ZNF480, TBC1D8, EPPIN, CYSLTR1, CDKL5, SLFN12L, MCF2L2, STK33, SHC4, RP11-10O17.1, FGF13,
STK3, IQCF3, RP11-9J18.1, KANSL1L, ASB4, FAM241A, CLN5, CAPS2, ZNF621, PCDHA4, AOPEP, ADAMTSL3, TIGD1, REDIC1, ZSCAN30, KYNU, FRK, CA5B, FAM111B, RP11-749H20.3, ANKRD20A19P, KIAA1328, TCAF2, KIAA0825, ASTN2,
N4BP2L2, ZDHHC15, CYP3A5, ANKRD18DP, CNTNAP3B, HTN1, LDHAL6CP, FGGY, WTIP, WDPCP, CCDC171, RP11-74M13.4, RP11-386I23.1, PPIAL4G, RP11-124L9.2, RDH16, FCRL5, MORC4, HNRNPA1P54, SLC14A2, IL1RAP, MCFD2, RP11-153M7.3, SETMAR
